cerebellar Purkinje cell layer development (GO:0021680)
Rattus norvegicus, miEAA, GO Annotations indirect mature

microRNAs (2):
- rno-miR-378a-3p
- rno-miR-378a-5p
